Relations of Homo sapiens NUP133 in curated interaction databases, through Pathway Commons

NUP133 interacts with AAAS (IntAct) [PMID 27194810]; ACE2 (BioGRID) [PMID 36057605]; ACTR1A (BioGRID) [PMID 22863883]; AHCTF1 (IntAct/BioGRID) [PMID 17098863, 24315095, 24509916, 24927568, 26344197]; B9D2 (IntAct/BioGRID) [PMID 26638075]; BICD2 (BioGRID) [PMID 35831314]; BIRC3 (BioGRID) [PMID 30948266]; BRCA1 (BioGRID) [PMID 26831064]; BRD4 (BioGRID) [PMID 32416067]; BTF3 (BioGRID) [PMID 35831314]; BUB1B (BioGRID) [PMID 35831314]; C19orf53 (BioGRID) [PMID 26344197]; C9orf78 (BioGRID) [PMID 35241646]; CACNA1C (IntAct/BioGRID) [PMID 21653829]; CANX (IntAct/BioGRID) [PMID 29568061]; CCNF (BioGRID) [PMID 36114006]; CD70 (BioGRID) [PMID 33961781]; CDK4 (IntAct/BioGRID) [PMID 26496610]; CENPF (IntAct/BioGRID/HPRD) [PMID 17363900, 35831314]; CETN2 (BioGRID) [PMID 18172010]; CFTR (IntAct) [PMID 36012204]; CHMP4C (BioGRID) [PMID 31586073]; CIT (BioGRID) [PMID 31586073]; CKAP4 (BioGRID) [PMID 34079125]; CLEC16A (BioGRID) [PMID 36538041].
NUP133 interacts with CLIP1 (BioGRID) [PMID 35271311]; CLTA (BioGRID) [PMID 35271311]; CLTB (BioGRID) [PMID 35271311]; COMTD1 (BioGRID) [PMID 33961781]; COQ8A (IntAct/BioGRID) [PMID 32707033]; COX8A (BioGRID) [PMID 34079125]; CPSF7 (BioGRID) [PMID 22939629]; CSNK2A1 (BioGRID) [PMID 36736316]; CSNK2A2 (BioGRID) [PMID 36736316]; CSNK2A3 (BioGRID) [PMID 36736316]; CUL3 (BioGRID) [PMID 35563538]; DBN1 (BioGRID) [PMID 22939629]; DCPS (BioGRID) [PMID 29478914]; DDB1 (BioGRID) [PMID 22939629]; DDX1 (BioGRID) [PMID 22939629]; DDX3X (BioGRID) [PMID 22939629]; DERL1 (BioGRID) [PMID 34079125]; DNAJC1 (BioGRID) [PMID 33957083]; DOT1L (BioGRID) [PMID 35850772]; DTX2 (BioGRID) [PMID 35198878]; DUSP2 (BioGRID) [PMID 28675297]; DUSP26 (BioGRID) [PMID 28675297]; DYNC1H1 (BioGRID) [PMID 22939629]; DYRK2 (IntAct) [PMID 32707033]; E2F4 (BioGRID) [PMID 35253629].
NUP133 interacts with EED (BioGRID) [PMID 24457600]; EGLN3 (BioGRID) [PMID 26972000]; EIF5A (BioGRID) [PMID 35831314]; EMD (BioGRID) [PMID 34079125]; ESR2 (BioGRID) [PMID 29509190]; FBXO6 (BioGRID) [PMID 22268729]; FCGRT (BioGRID) [PMID 33961781]; FKBP8 (BioGRID) [PMID 32877691]; FLNC (BioGRID) [PMID 22939629]; FOXI2 (IntAct/BioGRID) [PMID 25609649]; FOXL1 (IntAct/BioGRID) [PMID 25609649]; FOXP3 (IntAct/BioGRID) [PMID 25609649]; FOXQ1 (IntAct/BioGRID) [PMID 25609649]; G3BP1 (IntAct) [PMID 34901782]; GBF1 (BioGRID) [PMID 31519766]; GLE1 (BioGRID) [PMID 29395067]; GSK3A (BioGRID) [PMID 33961781]; H1-4 (IntAct/BioGRID) [PMID 30021884]; H2BC21 (BioGRID) [PMID 35271311]; H4C1 (BioGRID) [PMID 30804502]; H4C11 (BioGRID) [PMID 30804502]; H4C12 (BioGRID) [PMID 30804502]; H4C13 (BioGRID) [PMID 30804502]; H4C14 (BioGRID) [PMID 30804502]; H4C15 (BioGRID) [PMID 30804502].
NUP133 interacts with H4C16 (BioGRID) [PMID 30804502]; H4C2 (BioGRID) [PMID 30804502]; H4C3 (BioGRID) [PMID 30804502]; H4C4 (BioGRID) [PMID 30804502]; H4C5 (BioGRID) [PMID 30804502]; H4C6 (BioGRID) [PMID 30804502]; H4C8 (BioGRID) [PMID 30804502]; H4C9 (BioGRID) [PMID 30804502]; HDAC11 (IntAct/BioGRID) [PMID 23752268]; IFI16 (BioGRID) [PMID 25693804]; KIF14 (BioGRID) [PMID 31586073]; KIF20A (BioGRID) [PMID 31586073]; KPNB1 (IntAct/BioGRID) [PMID 26496610]; LGALS9 (BioGRID) [PMID 31995728]; LMBR1L (BioGRID) [PMID 31073040]; LMNA (IntAct/BioGRID) [PMID 22412018, 24927568, 29568061, 32344865, 34079125]; LMNB1 (BioGRID) [PMID 34079125]; LRRC59 (BioGRID) [PMID 34079125]; LRRK2 (IntAct) [PMID 24725412, 24947832, 31046837]; MAPRE1 (BioGRID) [PMID 35271311]; MECOM (BioGRID) [PMID 23858473, 30462309]; MEN1 (BioGRID) [PMID 35850772]; MYC (IntAct/BioGRID) [PMID 17314511, 17353931, 29467282]; NAA40 (BioGRID) [PMID 33916271]; NCBP2 (IntAct) [PMID 32960270].
NUP133 interacts with NKX2-1 (BioGRID) [PMID 28192407]; NONO (BioGRID) [PMID 22939629]; NTRK1 (BioGRID) [PMID 25921289]; NUMA1 (BioGRID) [PMID 35271311]; NUP107 (IntAct/BioGRID/HPRD) [PMID 11564755, 15146057, 17360435, 17363900, 19674973, 20676042 and 12 more]; NUP153 (IntAct/BioGRID/HPRD) [PMID 17363900, 24927568, 26496610, 35831314]; NUP155 (IntAct/BioGRID) [PMID 24315095, 34079125]; NUP160 (IntAct/BioGRID/HPRD) [PMID 11564755, 24315095, 26344197, 33961781, 35831314]; NUP188 (IntAct) [PMID 24315095]; NUP205 (IntAct) [PMID 24315095]; NUP35 (IntAct/BioGRID) [PMID 24315095, 32344865]; NUP37 (IntAct/BioGRID) [PMID 15146057, 24315095, 24981860, 33961781, 35831314]; NUP43 (IntAct/BioGRID) [PMID 15146057, 24315095, 24927568, 24981860, 26186194, 28514442 and 3 more]; NUP50 (BioGRID) [PMID 24927568, 34079125]; NUP54 (IntAct) [PMID 27194810]; NUP62 (IntAct/BioGRID) [PMID 24315095, 35831314]; NUP85 (IntAct/BioGRID) [PMID 24315095, 24981860, 27194810, 33961781, 35831314]; NUP88 (IntAct/BioGRID) [PMID 24315095, 35831314]; NUP93 (IntAct/BioGRID) [PMID 24315095, 35831314]; NUP98 (IntAct/BioGRID/HPRD) [PMID 11564755, 24927568, 24981860, 33961781, 35271311, 35831314]; NUPR1 (BioGRID) [PMID 32780723]; NXF1 (IntAct/BioGRID) [PMID 18596238, 29395067]; OBSL1 (BioGRID) [PMID 24711643]; P2RY6 (IntAct/BioGRID) [PMID 30833792]; PLEKHA4 (BioGRID) [PMID 31091453].
NUP133 interacts with POLE4 (BioGRID) [PMID 22939629]; POM121 (IntAct/BioGRID) [PMID 24315095, 24927568]; POM121C (BioGRID) [PMID 24927568]; PRC1 (BioGRID) [PMID 31586073]; PRKN (BioGRID) [PMID 35256949]; PSAP (BioGRID) [PMID 22939629]; PTPMT1 (IntAct/BioGRID) [PMID 27880917, 28675297]; PTPN1 (BioGRID) [PMID 32877691]; PUS1 (BioGRID) [PMID 33961781]; RAB11A (BioGRID) [PMID 35271311]; RAE1 (IntAct/BioGRID) [PMID 27194810, 35831314]; RAF1 (IntAct/BioGRID) [PMID 27173435]; RAN (BioGRID) [PMID 35271311]; RANBP1 (BioGRID) [PMID 35271311]; RANBP2 (IntAct/BioGRID) [PMID 24315095, 24927568, 35831314]; RCHY1 (BioGRID) [PMID 34091597]; RHOT2 (BioGRID) [PMID 32877691]; RIPK4 (BioGRID) [PMID 26972000]; RNF2 (BioGRID) [PMID 24457600]; RNF43 (BioGRID) [PMID 34702444]; RPGRIP1L (IntAct/BioGRID) [PMID 27173435]; RPL26L1 (BioGRID) [PMID 24927568]; RPS6KL1 (IntAct/BioGRID) [PMID 32707033]; SEC13 (IntAct/BioGRID) [PMID 15146057, 24315095, 26186194, 28514442, 33961781, 35271311 and 1 more]; SEC61B (BioGRID) [PMID 32788342, 34079125].
NUP133 interacts with SEC62 (BioGRID) [PMID 34079125]; SEH1L (IntAct/BioGRID) [PMID 15146057, 24315095, 26496610, 33961781, 35831314]; SENP2 (BioGRID) [PMID 24927568]; SF3A1 (BioGRID) [PMID 35831314]; SIRT6 (BioGRID) [PMID 34244565]; SIRT7 (BioGRID) [PMID 22586326]; SKA3 (BioGRID) [PMID 33106477]; SLC16A11 (IntAct) [PMID 28666119]; SLFN11 (BioGRID) [PMID 33536335]; SPAST (IntAct/BioGRID) [PMID 28514442, 33961781]; STIM1 (BioGRID) [PMID 34079125]; STIP1 (BioGRID) [PMID 33239621]; STX4 (BioGRID) [PMID 34079125]; SUZ12 (BioGRID) [PMID 27634302]; SYNE3 (BioGRID) [PMID 34079125]; TCAP (IntAct/BioGRID) [PMID 23414517]; TIPARP (BioGRID) [PMID 35439318]; TMPO (BioGRID) [PMID 24927568, 34079125]; TNFSF13B (IntAct/BioGRID) [PMID 30833792]; TOMM20 (IntAct/BioGRID) [PMID 29568061]; TP53 (BioGRID) [PMID 32807901]; TPR (BioGRID) [PMID 35831314]; TPTE2 (IntAct/BioGRID) [PMID 28514442, 28675297]; TRIM28 (BioGRID) [PMID 29955894]; TRIM67 (BioGRID) [PMID 36215168].
NUP133 interacts with UBC (BioGRID) [PMID 16196087]; UBE2A (BioGRID) [PMID 28031328]; UBE2I (IntAct/BioGRID) [PMID 26496610]; UNC93B1 (IntAct/BioGRID) [PMID 30833792]; VIM (IntAct/BioGRID) [PMID 26496610]; VIRMA (BioGRID) [PMID 29507755]; VPS33A (BioGRID) [PMID 29778605]; WWOX (BioGRID) [PMID 24927568]; XPO1 (BioGRID) [PMID 35271311]; XPO7 (BioGRID) [PMID 35831314]; XPOT (BioGRID) [PMID 35831314]; ZMYM2 (BioGRID) [PMID 26344197]; ZNF598 (BioGRID) [PMID 28685749]; ZRANB1 (BioGRID) [PMID 33853758, 35944360].
NUP133 is in a complex with AAAS (IntAct) [PMID 12791264, 14681455, 23090414, 24315095, 26416747, 27016207 and 3 more]; AHCTF1 (IntAct) [PMID 12791264, 14681455, 23090414, 24315095, 26416747, 27016207 and 3 more]; GLE1 (IntAct) [PMID 12791264, 14681455, 23090414, 24315095, 26416747, 27016207 and 3 more]; NDC1 (IntAct) [PMID 12791264, 14681455, 23090414, 24315095, 26416747, 27016207 and 3 more]; NUP107 (IntAct/CORUM) [PMID 11564755, 12791264, 14681455, 15146057, 23090414, 24315095 and 5 more]; NUP153 (IntAct) [PMID 12791264, 14681455, 23090414, 24315095, 26416747, 27016207 and 3 more]; NUP155 (IntAct) [PMID 12791264, 14681455, 23090414, 24315095, 26416747, 27016207 and 3 more]; NUP160 (IntAct/CORUM) [PMID 11564755, 12791264, 14681455, 15146057, 23090414, 24315095 and 5 more]; NUP188 (IntAct) [PMID 12791264, 14681455, 23090414, 24315095, 26416747, 27016207 and 3 more]; NUP205 (IntAct) [PMID 12791264, 14681455, 23090414, 24315095, 26416747, 27016207 and 3 more]; NUP210 (IntAct) [PMID 12791264, 14681455, 23090414, 24315095, 26416747, 27016207 and 3 more]; NUP214 (IntAct) [PMID 12791264, 14681455, 23090414, 24315095, 26416747, 27016207 and 3 more]; NUP35 (IntAct) [PMID 12791264, 14681455, 23090414, 24315095, 26416747, 27016207 and 3 more]; NUP37 (IntAct/CORUM) [PMID 12791264, 14681455, 15146057, 23090414, 24315095, 26416747 and 4 more]; NUP42 (IntAct) [PMID 12791264, 14681455, 23090414, 24315095, 26416747, 27016207 and 3 more]; NUP43 (IntAct/CORUM) [PMID 12791264, 14681455, 15146057, 23090414, 24315095, 26416747 and 4 more]; NUP50 (IntAct) [PMID 12791264, 14681455, 23090414, 24315095, 26416747, 27016207 and 3 more]; NUP54 (IntAct) [PMID 12791264, 14681455, 23090414, 24315095, 26416747, 27016207 and 3 more]; NUP58 (IntAct) [PMID 12791264, 14681455, 23090414, 24315095, 26416747, 27016207 and 3 more]; NUP62 (IntAct) [PMID 12791264, 14681455, 23090414, 24315095, 26416747, 27016207 and 3 more]; NUP85 (IntAct/CORUM) [PMID 12791264, 14681455, 15146057, 23090414, 24315095, 26416747 and 4 more]; NUP88 (IntAct) [PMID 12791264, 14681455, 23090414, 24315095, 26416747, 27016207 and 3 more]; NUP93 (IntAct) [PMID 12791264, 14681455, 23090414, 24315095, 26416747, 27016207 and 3 more]; NUP98 (CORUM) [PMID 11564755, 15146057]; POM121 (IntAct) [PMID 12791264, 14681455, 23090414, 24315095, 26416747, 27016207 and 3 more].
NUP133 is in a complex with RAE1 (IntAct) [PMID 12791264, 14681455, 23090414, 24315095, 26416747, 27016207 and 3 more]; RANBP2 (IntAct) [PMID 12791264, 14681455, 23090414, 24315095, 26416747, 27016207 and 3 more]; SEC13 (IntAct/CORUM) [PMID 12791264, 14681455, 15146057, 23090414, 24315095, 26416747 and 4 more]; SEH1L (IntAct/CORUM) [PMID 12791264, 14681455, 15146057, 23090414, 24315095, 26416747 and 4 more]; TPR (IntAct) [PMID 12791264, 14681455, 23090414, 24315095, 26416747, 27016207 and 3 more].